Gene set: Postsynaptic nicotinic acetylcholine receptors
Species: Homo sapiens
Database: Harmonizome dataset Reactome Pathways 2024
Link: https://reactome.org/PathwayBrowser/#/R-HSA-622327
Set type: pathway
Association: protein-pathway associations from curated pathways
Measurement: association by literature curation

Genes (14):
- CHRNA4 (cholinergic receptor nicotinic alpha 4 subunit)
- CHRNA6 (cholinergic receptor nicotinic alpha 6 subunit)
- CHRNA1 (cholinergic receptor nicotinic alpha 1 subunit)
- CHRNA5 (cholinergic receptor nicotinic alpha 5 subunit)
- CHRNB3 (cholinergic receptor nicotinic beta 3 subunit)
- CHRNA9 (cholinergic receptor nicotinic alpha 9 subunit)
- CHRNB2 (cholinergic receptor nicotinic beta 2 subunit)
- CHRNA7 (cholinergic receptor nicotinic alpha 7 subunit)
- CHRNA2 (cholinergic receptor nicotinic alpha 2 subunit)
- CHRNB4 (cholinergic receptor nicotinic beta 4 subunit)
- CHRNG (cholinergic receptor nicotinic gamma subunit)
- CHRNE (cholinergic receptor nicotinic epsilon subunit)
- CHRND (cholinergic receptor nicotinic delta subunit)
- CHRNA3 (cholinergic receptor nicotinic alpha 3 subunit)
